GLIPR1L2
Homo sapiens, miEAA, miRTarBase mature

microRNAs (17):
hsa-miR-3120-5p, hsa-miR-3124-3p, hsa-miR-329-5p, hsa-miR-335-3p, hsa-miR-4446-5p, hsa-miR-4464, hsa-miR-4652-3p, hsa-miR-4743-3p, hsa-miR-4748, hsa-miR-4755-5p, hsa-miR-5003-3p, hsa-miR-5006-3p, hsa-miR-511-5p, hsa-miR-642a-5p, hsa-miR-6716-5p, hsa-miR-6830-3p, hsa-miR-6888-3p
